Organism: Saccharomyces cerevisiae S288C
Source: Gene Ontology annotations
Aspect: biological process
Evidence codes: IGI genetic interaction; IMP mutant phenotype

Genes annotated directly (3):
- PDR17 (phosphatidylinositol transporter): involved in, IGI with SEC14 PMID:12869188
- SEC14 (phosphatidylinositol/phosphatidylcholine transfer protein SEC14): involved in, IMP PMID:12869188
- CSR1 (Csr1p): involved in, IGI with SEC14 PMID:12869188

GO term: negative regulation of phosphatidylglycerol biosynthetic process
Any process that stops, prevents or reduces the frequency, rate or extent of phosphatidylglycerol biosynthetic process.
Identifier: GO:1901352
Synonyms: down regulation of phosphatidylglycerol anabolism; down regulation of phosphatidylglycerol biosynthesis; down regulation of phosphatidylglycerol biosynthetic process; down regulation of phosphatidylglycerol formation; down regulation of phosphatidylglycerol synthesis; down-regulation of phosphatidylglycerol anabolism
Parent terms: is a negative regulation of phospholipid biosynthetic process; is a regulation of phosphatidylglycerol biosynthetic process
Regulates: negatively regulates phosphatidylglycerol biosynthetic process
